Gene list: CCNB2
Species: Homo sapiens
Database: Harmonizome dataset MSigDB Cancer Gene Co-expression Modules
Description: cyclin B2. Cyclin B2 is a member of the cyclin family, specifically the B-type cyclins. The B-type cyclins, B1 and B2, associate with p34cdc2 and are essential components of the cell cycle regulatory machinery. B1 and B2 differ in their subcellular localization. Cyclin B1 co-localizes with microtubules, whereas cyclin B2 is primarily associated with the Golgi region. Cyclin B2 also binds to transforming growth factor beta RII and thus cyclin B2/cdc2 may play a key role in transforming growth factor beta-mediated cell cycle control. [provided by RefSeq, Jul 2008] (NCBI Entrez Gene Database, 9133)
Link: http://www.broadinstitute.org/gsea/msigdb/cards/GNF2_CCNB2
Set type: co-expressed gene
Association: gene-gene associations by co-expression of genes across collections of microarray samples
Measurement: gene expression by microarray or RNA-seq

Genes (57):
- ASPM (assembly factor for spindle microtubules)
- AURKA (aurora kinase A)
- BIRC5 (baculoviral IAP repeat containing 5)
- BUB1 (BUB1 mitotic checkpoint serine/threonine kinase)
- BUB1B (BUB1 mitotic checkpoint serine/threonine kinase B)
- CCNA2 (cyclin A2)
- CCNB2 (cyclin B2)
- CDC20 (cell division cycle 20)
- CDCA3 (cell division cycle associated 3)
- CDCA8 (cell division cycle associated 8)
- CDK1 (cyclin dependent kinase 1)
- CENPE (centromere protein E)
- CENPF (centromere protein F)
- CKAP2 (cytoskeleton associated protein 2)
- CKS2 (CDC28 protein kinase regulatory subunit 2)
- DLGAP5 (DLG associated protein 5)
- ESPL1 (extra spindle pole bodies like 1, separase)
- FEN1 (flap structure-specific endonuclease 1)
- FOXM1 (forkhead box M1)
- GMNN (geminin DNA replication inhibitor)
- H2AX (H2A.X variant histone)
- HMGB2 (high mobility group box 2)
- HMMR (hyaluronan mediated motility receptor)
- KIF11 (kinesin family member 11)
- KIF18B (kinesin family member 18B)
- KIF20A (kinesin family member 20A)
- KIF2C (kinesin family member 2C)
- KIF4A (kinesin family member 4A)
- MCM2 (minichromosome maintenance complex component 2)
- MCM4 (minichromosome maintenance complex component 4)
- MELK (maternal embryonic leucine zipper kinase)
- MT1JP (metallothionein 1J, pseudogene)
- NCAPH (non-SMC condensin I complex subunit H)
- NDC80 (NDC80 kinetochore complex component)
- NSD2 (nuclear receptor binding SET domain protein 2)
- NUSAP1 (nucleolar and spindle associated protein 1)
- OIP5 (Opa interacting protein 5)
- PBK (PDZ binding kinase)
- PCNA (proliferating cell nuclear antigen)
- PLK4 (polo like kinase 4)
- PRC1 (protein regulator of cytokinesis 1)
- PTTG1 (PTTG1 regulator of sister chromatid separation, securin)
- RACGAP1 (Rac GTPase activating protein 1)
- RFC4 (replication factor C subunit 4)
- RRM1 (ribonucleotide reductase catalytic subunit M1)
- RRM2 (ribonucleotide reductase regulatory subunit M2)
- SHCBP1 (SHC binding and spindle associated 1)
- SMC2 (structural maintenance of chromosomes 2)
- SMC4 (structural maintenance of chromosomes 4)
- SPAG5 (sperm associated antigen 5)
- TOP2A (DNA topoisomerase II alpha)
- TPX2 (TPX2 microtubule nucleation factor)
- TTK (TTK protein kinase)
- TYMS (thymidylate synthetase)
- UBE2C (ubiquitin conjugating enzyme E2 C)
- UBE2S (ubiquitin conjugating enzyme E2 S)
- ZWINT (ZW10 interacting kinetochore protein)
